# ZNF45 (zinc finger protein 45)

Organism: Homo sapiens
Source: ChEA3 tissue library, muscle
Content: genes co-expressed with the factor in samples of this tissue

Co-expressed genes (300):
ZBTB24, ZNF112, ZNF304, RNF6, ZKSCAN5, RPS6KC1, WAPL, ZZZ3, MSANTD4, ZNF510, MSH3, BIVM-ERCC5, AL109923.1, DNAJA2, TOPORS, ZNF654, ZSCAN20, ZBTB11, SKIC3, FOXN2, NBN, ZMYM4, RBM27, SMU1, FBXO28,
ZBTB6, ZFP1, RNF20, BNIP2, RBBP5, SBNO1, HCFC2, GTF2A1, FANCM, ZNF148, ZNF484, INTS8, TRAPPC11, ZNF644, GTF3C3, GTF2E1, ZBTB41, SPAST, VCPIP1, MFAP3, AHCTF1, COP1, MFN1, AGGF1, CEP295,
ZNF184, ARHGAP12, LIN54, ERCC6L2, ALKBH8, ZNF180, VPS50, ERBIN, SLC35F5, TLK2, RNGTT, ICE1, CMTR2, IBTK, ZNF227, MIER3, WASHC4, PIK3R4, CEP192, ATG16L1, ETAA1, UHMK1, PIKFYVE, BLTP3B, ZNF189,
ZFP62, TTC21B, INTS2, FBXO38, ZNF235, LMBRD2, TRIP12, ALS2, LIN7C, TRAPPC8, PRMT9, ZNF772, ZBTB14, TBK1, ATMIN, MAP3K4, ZNF143, FSBP, FBXL5, TNPO3, ATP11B, PIGN, CEBPZ, DNAJC13, TAF2,
KBTBD6, PTAR1, RELCH, CCNT1, AP4E1, EPC2, ZNF17, AQR, MLH3, RBAK, ABCD3, ZNF805, ZFP91, NCBP1, ZNF443, WDR47, ZNF420, PAPOLG, RB1CC1, PALS1, CRNKL1, AFTPH, LTN1, RAB3GAP2, ZNF451,
RAP2A, COG3, SRBD1, ZNF221, UTP20, POMK, CEP97, NUP88, ZNF852, HSPA4, ZFX, MTMR9, FUBP1, CEP70, ZNF614, SMARCAD1, ATF2, ARHGAP18, ZW10, KLF12, STAG1, NOC3L, TPP2, CCDC18, SP3,
APC, UBR1, OTUD6B, SMC6, ARFGEF2, SLC30A9, ZHX1, ZNF35, TMX2P1, RLF, RTTN, TSLIG2, MAP4K3, RLIM, KLHL11, NBAS, ST7L, ZNF501, VMA21, AC083875.2, ZNF134, PIK3CA, NAA35, USP9X, KRR1,
USP32, BAG5, ZSCAN29, NAA15, FIP1L1, UPF2, PPP6R3, RO60, ATR, PHF14, AGPS, TASOR, WDR36, ZNF14, ZNF229, INVS, ZNF417, RANBP6, BRAP, DMXL1, TENT2, GEMIN5, RBL1, ZNF790, BBS10,
MIOS, DHX29, TMEM184C, TOGARAM1, PDZD8, SHOC2, APLF, CSNK1G3, TGS1, SLC35D1, UBE4A, RC3H2, G3BP1, MAN1A2, IMPACT, ATP7A, RRP36, PUS7, ARFGEF1, SNAPC3, FAM114A2, PDS5A, ANKRD13C, ZNF569, SACS,
SOCS6, LEMD3, GOPC, BARD1, ZNF136, SENP5, ZFP37, LNPK, EXOC1, HELQ, HEATR5B, ZNF700, TRIP11, PRPF40A, YME1L1, CAMSAP2, PWWP2A, KDM5A, MED13, CCDC15, ARMCX5, ZNF658, EFR3A, FNIP1, ZNF776,
UBA6, ZNF823, ACTR8, PHF3, SEPSECS, CPLANE1, ZBTB1, ZNF699, TBL1XR1, RELL1, POLK, SENP6, RP11-449H3.3, ASB7, KRIT1, DHX8, STYX, RP1-39G22.4, GLE1, BCLAF1, CEP128, RAB3GAP1, RBMXL1, ZNF800, ELP3,
LRP6, POLR2B, VIRMA, ASCC3, SPAG9, TYW1B, BDP1, FASTKD2, NCOA4, ATG2B, EIF2S1, CLCN3, MRPS22, GPBP1, POLR1F, KLHL20, EIF4B, NUP54, XRN1, CPSF2, SETX, CHM, BTBD10, ANKIB1, TTC27
